GO term: pituitary gland development
Species: Homo sapiens
Database: Gene Ontology annotations
Description: The progression of the pituitary gland over time from its initial formation until its mature state. The pituitary gland is an endocrine gland that secretes hormones that regulate many other glands.
Identifier: GO:0021983
Parent terms: is a gland development; part of diencephalon development; part of endocrine system development
Child terms with annotated genes: adenohypophysis development (5)
Aspect: biological process
Evidence codes: IBA biological aspect of ancestor; IEA electronic annotation; IEP expression pattern; IMP mutant phenotype; ISS sequence or structural similarity; NAS non-traceable author statement

Genes annotated directly (7):
- NR0B1 (nuclear receptor subfamily 0 group B member 1): involved in, NAS PMID:15464421
- HESX1 (HESX homeobox 1): involved in, IMP PMID:26781211; IBA; IEA
- SOX2 (SRY-box transcription factor 2): involved in, IEP PMID:18285410
- SOX3 (SRY-box transcription factor 3): involved in, ISS
- GLI2 (GLI family zinc finger 2): involved in, ISS
- SIX3 (SIX homeobox 3): involved in, ISS; IEA
- SALL1 (spalt like transcription factor 1): involved in, IEP PMID:12065233

Genes annotated directly: involved in, IEA (5):
- PROP1 (PROP paired-like homeobox 1)
- SRD5A1 (steroid 5 alpha-reductase 1)
- INHBB (inhibin subunit beta B)
- CDH1 (cadherin 1)
- ALDH1A2 (aldehyde dehydrogenase 1 family member A2)

Further genes annotated to more specific terms (5):
- DRD2 (dopamine receptor D2)
- BMP2 (bone morphogenetic protein 2)
- GHRH (growth hormone releasing hormone)
- PITX2 (paired like homeodomain 2)
- POU1F1 (POU class 1 homeobox 1)
